Set: PMC4904104 F5
Species: Homo sapiens
Database: Enrichr library PFOCR Pathways 2023
Study: PMC4904104
Set type: genes read from a pathway figure of a published paper
Resource: https://pfocr.wikipathways.org/

Genes (9):
PEMT, TG, CETP, PCX, LCAT, PTDSS1, LPA, PSD, PC
